Organism: Homo sapiens
Source: Probes & Drugs

Targets (4):
- CDC25B (cell division cycle 25B): biochemical pActivity 4.75
- CDC25A (cell division cycle 25A): biochemical pActivity 4.89
- CDC25C (cell division cycle 25C): biochemical pActivity 4.61
- DUSP3 (dual specificity phosphatase 3): biochemical pActivity 4.99

Compound: PD218152
